ZSCAN29 (zinc finger and SCAN domain containing 29)
Homo sapiens, ChEA3, ARCHS4 co-expression library

Content: the 300 genes whose expression follows the factor's most closely across public RNA-seq samples

Co-expressed genes (300):
ZNF652P1, RFLNB, GCSHP4, KMT2A, SFPQ, MTND4P2, PTCD3, PHF21B, ZNF431, CECR2, CHD4, CREBBP, ZBTB39, GDF11, ZBTB33, MAP6, SMARCC1, ZNF48, ARID1A, NUFIP2, ARF5, KCNH8, BPTF, COPE, KPNB1,
HNRNPU, GPC2, MIDN, UNCX, MYDGF, RCOR2, JARID2, IGF2BP2, NSD2, LMAN2, LMNB1, NHLH1, RPS15AP38, PRR14L, TCAF1, LSM14A, AFDN, SALL2, IGF2BP1, CBX1, ZNF121, TCF20, TMEM169, NSD1, EDEM3,
ZNF618, AUTS2, EP300, YIF1A, USP49, MEX3A, KIF5C, LHX2, GSTO1, MAPKAPK5, CRACD, WBP1L, IGF2BP3, PFN1, FKBP1A, PRELID1, AURKAIP1, SERF2, FUBP1, MAP1B, CHD8, CHD7, TSPO, NUP153, PPP1CA,
ARF1, ECH1, UBR5, CNOT1, KDM2B, RHOC, CIB1, APC2, DNMT3A, SMG1, EIF6, RBBP6, KIAA1958, XPO1, MRPL41, IRGQ, MTMR4, ZC3H13, MLF2, GUK1, CELF1, HNRNPA0, MAB21L3, UBN2, MDN1,
BAZ2B, ZNF445, MBTD1, PRRC2C, SOX12, GTF2E1, ZNF8, PLEKHA8, ISLR2, SMARCA4, EIF3A, PANK3, MGA, TECR, ATP6V0E1, ARID3B, CDK12, CD63, ZNF609, DNPH1, CTAGE3P, PPIB, SELENOM, SOCS5P1, CNOT6,
BAZ1B, S100A10, QSER1, POU2F1, TASOR, UGGT1, LSM14B, NPIPA3, ZNF385C, RIF1, GJC1, LENG9, NKAIN1, ELOVL1, ATRAID, SEC61B, METTL2A, ZNF608, SOX1, ARL6IP4, ILF3, MSI2, PSIP1, CBX2, CHML,
USP7, ACVR2B, POLR1A, CDC25A, ELOCP4, ZBTB37, ATP6V1F, KRTAP5-14P, NMTRS-TGA3-1, IGHD1-1, IGHD1-14, IGHD1-20, IGHD1-26, IGHD1-7, IGHD1OR15-1A, IGHD1OR15-1B, IGHD2-21, IGHD4-11, IGHD4-17, IGHD4-23, IGHD4-4, IGHD4OR15-4A, IGHD4OR15-4B, IGHD5-12, IGHD5-18,
IGHD5-24, IGHD5-5, IGHD5OR15-5A, IGHD5OR15-5B, IGHD6-13, IGHD6-19, IGHD6-25, IGHD6-6, IGHD7-27, IGHVIII-22-2, TRBD1, TRDD1, TRDD2, TRDD3, TRIM60P10Y, DAD1, NASP, ADRM1, IGHD3OR15-3A, IGHD3OR15-3B, RCC2, DPYSL4, BOD1L1, ATP5MC1, NCBP3,
TMEM147, ELOCP13, VAMP8, DDX6, STRBP, SUGP2, RBM25, TSPY21P, GPX4, PRDX5, YWHAEP2, CYC1, IGHD2OR15-2A, IGHD2OR15-2B, CPSF2, ANAPC1, ZNF678, BCAP31, NAPA, MCM8, NUDC, MTND3P3, PSMB3, S100A11, BRWD3,
EIF4B, TMPO, IGDCC3, RNFT2, DDX17, SETD5, DGCR6L, TAF1, SLC35E2B, ZNF250, MPC2, ELOCP9, MAVS, POLE, TSPY16P, SARM1, TRIM71, GTF2I, SFT2D2, ALDOA, AGPAT2, CDY8P, RAB1B, RER1, CNIH2,
ANP32A, IL17RD, ZNF589, CFL1, RBMX2P1, WAC, ZNF532, ELAVL3, PRR13, LAMTOR1, LHX5, LPAL2, DRAXIN, EMP3, PPP4C, RPL17, PSMB1, GTF2IP1, YLPM1, PRKDC, PPP4R2, SOD1P3, INSM1, EFS, ECHS1,
NUP155, SDHB, SCAND1, MYL12A, TMEM160, DPY19L3, MSH6, CHCHD2, PDE7A, MAP4K4, ZNF652, NEDD4, ZFP14, CHAMP1, RBM12B, MYL6, CD59, DDX42, MTND3P20, TICRR, COX14, IDH3G, UQCRC1, KAT6A, LARP1
